Organism: Mus musculus
Source: miEAA, miRBase Seed family mature

microRNAs (1):
mmu-miR-541-5p

microRNA set: AGGGAUU
